Organism: Xenopus tropicalis
Source: Gene Ontology annotations
Aspect: molecular function
Evidence codes: IBA biological aspect of ancestor; IEA electronic annotation

Genes annotated directly (3):
- ddr2: enables, IEA; IBA
- ddr1: enables, IBA
- ddr2l: enables, IEA; IBA

GO term: protein tyrosine kinase collagen receptor activity
Combining with collagen and transmitting the signal from one side of the membrane to the other to initiate a change in cell activity by catalysis of the reaction: ATP + a protein-L-tyrosine = ADP + a protein-L-tyrosine phosphate.
Identifier: GO:0038062
Synonyms: collagen RTK activity
Parent terms: is a transmembrane receptor protein tyrosine kinase activity; is a collagen receptor activity
